Set: Abnormal Meiosis MP:0001930
Species: Mus musculus
Database: Enrichr library MGI Mammalian Phenotype Level 4 2024
Set type: genes associated with a phenotype
Resource: http://www.informatics.jax.org/

Genes (20):
C14ORF39 Ccnb1ip1 Cdk2 Hormad1 Hsf2bp Lmna Mei4 Meiob MORC2 Nedd4 Poln PRDM7 Psmc3ip Pth2 Rad21l Rec114 Spata22 Spo11 Syce3 Top6bl
